cataract
Mus musculus, Rat Genome Database disease ontology annotations

A lens disease characterized by clouding of the lens inside the eye which leads to a decrease in vision.

Identifier: DOID:83
Synonyms: cataracts; Lens Opacification; lens opacities; lens opacity; membranous cataract; membranous cataracts
Parent terms: is a monogenic disease; is a lens disease
Child terms with annotated genes: Kahrizi syndrome (1); Warburg micro syndrome (4); Vici syndrome (1); Nance-Horan syndrome (1); hypomyelinating leukodystrophy 5 (3); CASGID syndrome (1); cataract 49 (1); cataract 50 with or without glaucoma (1); ITM2B-related cerebral amyloid angiopathy 2 (1); neurodevelopmental disorder with cataracts, poor growth, and dysmorphic facies (1); cataract 47 (1); cataract 48 (1); foveal hypoplasia 1 (1); aniridia 1 (3); adult-onset myofibrillar myopathy 2A (1); Sengers syndrome (3); PHARC syndrome (1); Marinesco-Sjogren syndrome (2); congenital muscular dystrophy with cataracts and intellectual disability (1); cerebrooculofacioskeletal syndrome 2 (1); cerebrooculofacioskeletal syndrome 4 (1); neurodevelopmental disorder with microcephaly, cataracts, and renal abnormalities (1); 3-methylglutaconic aciduria type 7 (2); cataract 6 multiple types (1); cataract 34 multiple types (1); cataract 1 multiple types (1); cataract 27 (2); cataract 4 multiple types (1); cataract 2 multiple types (2); cataract 39 multiple types (1); cataract 42 (1); cataract 18 (1); cataract 12 multiple types (1); cataract 20 multiple types (2); cataract 41 (1); cataract 13 with adult i phenotype (2); cataract 46 juvenile-onset (1); cataract 38 (1); cataract 36 (1); cataract 30 (1); cataract 11 multiple types (2); cataract 16 multiple types (1); cataract 15 multiple types (1); cataract 14 multiple types (1); cataract 5 multiple types (3); cataract 21 multiple types (1); cataract 10 multiple types (1); cataract 43 (1); cataract 7 (2); cataract 45 (1); cataract 19 multiple types (1); cataract 33 (2); cataract 31 multiple types (1); cataract 9 multiple types (2); cataract 44 (1); cataract 22 multiple types (1); cataract 3 multiple types (1); cataract 17 multiple types (1); cataract 23 (1); cataract 40 (1)
Evidence codes: EXP inferred from experiment; IAGP association of genotype and phenotype; IDA direct assay; IEP expression pattern; IGI genetic interaction; IMP mutant phenotype; ISO sequence orthology

Genes annotated directly (142):
- Acvr1 (activin A receptor, type 1): IMP PMID:21504908
- Adam10 (a disintegrin and metallopeptidase domain 10): ISO PMID:23941810
- Aff4 (AF4/FMR2 family, member 4): ISO from ClinVar PMID:25730767
- Akr1b1 (aldo-keto reductase family 1 member B): ISO PMID:17444799; ISO from CTD PMID:21329682; ISO PMID:21329682 | susceptibility, ISO PMID:24360973 | treatment, ISO PMID:18452283
- Aldh18a1 (aldehyde dehydrogenase 18 family, member A1): ISO from ClinVar PMID:25741868; ISO PMID:26320891
- Aldh3a1 (aldehyde dehydrogenase family 3, subfamily A1): ISO from CTD PMID:28038895
- Alms1 (ALMS1, centrosome and basal body associated): ISO from ClinVar PMID:17594715
- Anxa1 (annexin A1): IAGP PMID:19003866; ISO PMID:1385581
- Atad3a (ATPase family, AAA domain containing 3A): ISO from ClinVar PMID:25741868
- Atm (ataxia telangiectasia mutated): ISO from CTD PMID:16799786
- Atp2b1 (ATPase, Ca++ transporting, plasma membrane 1): ISO from CTD PMID:15003327
- B2m (beta-2 microglobulin): ISO PMID:12567748
- Bcor (BCL6 interacting corepressor): ISO from ClinVar; ISO PMID:15004558
- Bfsp2 (beaded filament structural protein 2, phakinin): ISO from ClinVar | susceptibility, ISO PMID:10729115
- Brca2 (breast cancer 2, early onset): ISO PMID:16964288
- Cacna1s (calcium channel, voltage-dependent, L type, alpha 1S subunit): ISO from ClinVar PMID:25741868
- Casp3 (caspase 3): treatment, ISO PMID:23508955
- Casp9 (caspase 9): treatment, ISO PMID:23508955
- Cat (catalase): ISO PMID:15295623 | treatment, ISO PMID:21635889
- Cck (cholecystokinin): ISO PMID:16989746
- Ccl11 (C-C motif chemokine ligand 11): ISO PMID:23049540
- Cdkn1b (cyclin dependent kinase inhibitor 1B): ISO PMID:12036912; ISO PMID:17030811; ISO PMID:30893315
- Chrna3 (cholinergic receptor, nicotinic, alpha polypeptide 3): ISO from ClinVar PMID:25741868
- Clock (clock circadian regulator): IMP PMID:21149897
- Col11a1 (collagen, type XI, alpha 1): ISO from ClinVar PMID:10486316
- Col18a1 (collagen, type XVIII, alpha 1): ISO from ClinVar PMID:12415512
- Col2a1 (collagen, type II, alpha 1): ISO from ClinVar PMID:20179744; ISO from CTD PMID:8317498
- Col4a1 (collagen, type IV, alpha 1): ISO from ClinVar PMID:16598045
- Col5a1 (collagen, type V, alpha 1): ISO from ClinVar PMID:25741868
- Cryaa (crystallin, alpha A): ISO PMID:1424724; ISO PMID:15042443; ISO from ClinVar PMID:17937925; 2 more
- Cryab (crystallin, alpha B): ISO from CTD PMID:11577372; ISO PMID:19120020
- Cryba1 (crystallin, beta A1): ISO from ClinVar PMID:11006214; ISO PMID:15721615; ISO PMID:17931883; 4 more
- Cryba2 (crystallin, beta A2): ISO from ClinVar PMID:25741868
- Cryba4 (crystallin, beta A4): ISO PMID:10726880
- Crybb1 (crystallin, beta B1): ISO from CTD PMID:12360425; ISO PMID:12360425
- Crybb2 (crystallin, beta B2): ISO PMID:11424921 | susceptibility, ISO PMID:9158139
- Crygc (crystallin, gamma C): ISO from CTD PMID:10914683 | susceptibility, ISO PMID:10521291
- Crygd (crystallin, gamma D): ISO from CTD PMID:30242128
- Crygf (crystallin, gamma F): EXP from CTD PMID:12202521
- Crygs (crystallin, gamma S): ISO from CTD PMID:16141006; ISO from ClinVar PMID:25741868
- Ctdp1 (CTD phosphatase subunit 1): ISO from ClinVar PMID:14517542
- Cth (cystathionine gamma lyase): ISO PMID:15683713
- Cyp27b1 (cytochrome P450, family 27, subfamily b, polypeptide 1): ISO from ClinVar PMID:25741868
- Ddx3x (DEAD box helicase 3, X-linked): ISO from ClinVar PMID:25741868
- Dmd (dystrophin, muscular dystrophy): ISO from ClinVar PMID:25741868 | disease progression, IMP PMID:25489223
- Dync1h1 (dynein cytoplasmic 1 heavy chain 1): ISO from ClinVar PMID:18466635
- Ep300 (E1A binding protein p300): ISO from ClinVar PMID:25741868
- Epm2a (epilepsy, progressive myoclonic epilepsy, type 2 gene alpha): ISO from ClinVar PMID:25741868
- Ercc2 (excision repair cross-complementing rodent repair deficiency, complementation group 2): IMP PMID:25951169
- Ercc6 (excision repair cross-complementing rodent repair deficiency, complementation group 6): ISO from CTD PMID:18628313; ISO from ClinVar PMID:18628313
- Fam177a (family with sequence similarity 177, member A): ISO from ClinVar PMID:25741868
- Fas (Fas cell surface death receptor): ISO PMID:12658358; ISO from ClinVar PMID:28492532
- Fbn1 (fibrillin 1): ISO from ClinVar PMID:10533071
- Fdft1 (farnesyl diphosphate farnesyl transferase 1): IAGP PMID:16440058; ISO PMID:16440058
- Fdxr (ferredoxin reductase): ISO from ClinVar PMID:25741868
- Fgf2 (fibroblast growth factor 2): ISO PMID:19491954
- G6pdx (glucose-6-phosphate dehydrogenase X-linked): treatment, ISO PMID:24886740
- Galk1 (galactokinase 1): ISO from CTD PMID:7670469; ISO PMID:7670469
- Galt (galactose-1-phosphate uridyl transferase): ISO PMID:31845342 | ameliorates, ISO PMID:34964137
- Gata6 (GATA binding protein 6): ISO from ClinVar PMID:25741868
- Gcnt2 (glucosaminyl (N-acetyl) transferase 2): ISO PMID:15161861
- Gemin4 (gem nuclear organelle associated protein 4): ISO from ClinVar PMID:25741868
- Gfap (glial fibrillary acidic protein): ISO from ClinVar PMID:25741868
- Gfer (growth factor, augmenter of liver regeneration): ISO from ClinVar PMID:28492532
- Gja3 (gap junction protein, alpha 3): ISO PMID:16271086; ISO from ClinVar PMID:25741868
- Gja8 (gap junction protein, alpha 8): ISO PMID:12356818; ISO PMID:18470322; ISO from ClinVar PMID:21779674; 2 more
- Gpx1 (glutathione peroxidase 1): ISO PMID:23194826
- Gsr (glutathione reductase): ISO PMID:947404 | treatment, ISO PMID:24530554
- Gstm1 (glutathione S-transferase, mu 1): susceptibility, ISO PMID:7781744
- Gstt1 (glutathione S-transferase, theta 1): susceptibility, ISO PMID:20335620
- Hsf4 (heat shock transcription factor 4): ISO PMID:12089525
- Ifng (interferon gamma): IDA PMID:8188461
- Il18 (interleukin 18): ISO PMID:18006521; ISO PMID:21591858
- Ildr1 (immunoglobulin-like domain containing receptor 1): ISO from ClinVar PMID:24033266
- Inpp5k (inositol polyphosphate 5-phosphatase K): ISO from ClinVar PMID:25741868
- Kif11 (kinesin family member 11): ISO from ClinVar PMID:25741868
- Kif1a (kinesin family member 1A): ISO from ClinVar PMID:25741868
- Klhl15 (kelch-like 15): ISO from ClinVar PMID:25741868
- Kras (Kras proto-oncogene, GTPase): ISO from ClinVar PMID:25741868
- Lig3 (ligase III, DNA, ATP-dependent): ISO from ClinVar PMID:25741868
- Lim2 (lens intrinsic membrane protein 2): IAGP from MouseDO; ISO from CTD PMID:11917274; ISO from ClinVar PMID:25741868 | onset, ISO PMID:11917274
- Lss (lanosterol synthase): IAGP from MouseDO; ISO PMID:16440058; ISO PMID:26200341
- Maf (MAF bZIP transcription factor): IMP PMID:17374726; ISO PMID:11772997; ISO PMID:24664492
- Map2k1 (mitogen-activated protein kinase kinase 1): ISO PMID:11222509
- Med27 (mediator complex subunit 27): ISO from ClinVar PMID:25741868
- Mip (major intrinsic protein of lens fiber): ISO from CTD PMID:10802646; ISO PMID:10802646
- Mir221 (microRNA 221): ISO from CTD PMID:30926320
- Mmaa (methylmalonic aciduria (cobalamin deficiency) type A): ISO from ClinVar PMID:25741868
- Mmachc (methylmalonic aciduria cblC type, with homocystinuria): ISO from ClinVar PMID:19370762
- Mmp3 (matrix metallopeptidase 3): ISO PMID:17062942
- Morc2a (microrchidia 2A): ISO from ClinVar PMID:25741868
- mt-Ts2 (tRNA serine 2, mitochondrial): ISO from ClinVar PMID:25741868
- Mthfr (methylenetetrahydrofolate reductase): susceptibility, ISO PMID:16310481
- Mvk (mevalonate kinase): ISO from ClinVar PMID:10369261
- Myh9 (myosin, heavy polypeptide 9, non-muscle): ISO from ClinVar PMID:11023810
- Ndrg2 (N-myc downstream regulated gene 2): ISO from CTD PMID:22043305
- Nfe2l2 (nuclear factor, erythroid derived 2, like 2): disease progression, ISO PMID:20064547
- Nhlrc1 (NHL repeat containing 1): ISO from ClinVar PMID:12958597
- Nlrp3 (NLR family, pyrin domain containing 3): ISO from ClinVar PMID:11992256
- Nmnat1 (nicotinamide nucleotide adenylyltransferase 1): ISO from ClinVar PMID:20301475
- Notch1 (notch 1): ISO from ClinVar PMID:25741868
- Nr3c1 (nuclear receptor subfamily 3, group C, member 1): ISO PMID:12714641
- Ntrk1 (neurotrophic tyrosine kinase, receptor, type 1): ISO from ClinVar PMID:10982191
- Nup188 (nucleoporin 188): ISO from ClinVar PMID:25741868
- Ocrl (OCRL, inositol polyphosphate-5-phosphatase): ISO from ClinVar PMID:21031565
- Ogg1 (8-oxoguanine DNA-glycosylase 1): susceptibility, ISO PMID:22306120
- P3h2 (prolyl 3-hydroxylase 2): ISO from ClinVar PMID:24172257
- Pax6 (paired box 6): IAGP from MouseDO; IMP PMID:15161862; ISO PMID:10954416; 2 more
- Pex7 (peroxisomal biogenesis factor 7): ISO from ClinVar PMID:25741868
- Pitx2 (paired-like homeodomain transcription factor 2): ISO from ClinVar PMID:15378534
- Pitx3 (paired-like homeodomain transcription factor 3): ISO PMID:15665340; ISO from CTD PMID:16565358
- Pon1 (paraoxonase 1): ISO PMID:19439227
- Pten (phosphatase and tensin homolog): IMP PMID:24270425
- Rab3gap1 (RAB3 GTPase activating protein subunit 1): ISO from ClinVar PMID:25741868
- Rag1 (recombination activating 1): ISO from ClinVar PMID:11133745
- Rho (rhodopsin): ISO from ClinVar PMID:10967073
- Rhoa (ras homolog family member A): ISO from ClinVar PMID:25741868
- Sars2 (seryl-aminoacyl-tRNA synthetase 2): ISO from ClinVar PMID:17576681
- Sil1 (SIL1 nucleotide exchange factor): ISO from ClinVar PMID:32581362
- Slc19a2 (solute carrier family 19 (thiamine transporter), member 2): ISO from ClinVar PMID:19643445
- Slc2a1 (solute carrier family 2 (facilitated glucose transporter), member 1): IGI PMID:11222509
- Slc2a3 (solute carrier family 2 (facilitated glucose transporter), member 3): ISO PMID:12882795
- Slc33a1 (solute carrier family 33 (acetyl-CoA transporter), member 1): ISO from CTD PMID:22243965
- Slc4a4 (solute carrier family 4 (anion exchanger), member 4): ISO from CTD PMID:18614622
- Slc7a8 (solute carrier family 7 (cationic amino acid transporter, y+ system), member 8): ISO from ClinVar PMID:25741868
- Slc9a1 (solute carrier family 9 (sodium/hydrogen exchanger), member 1): ISO PMID:22407349
- Sod1 (superoxide dismutase 1, soluble): IMP PMID:19324844; ISO PMID:16254550; ISO PMID:23970468 | susceptibility, ISO PMID:21921984
- Syn1 (synapsin I): ISO from ClinVar PMID:15071120
- Taldo1 (transaldolase 1): ISO from ClinVar PMID:25741868
- Tdrd7 (tudor domain containing 7): ISO from ClinVar; ISO from CTD PMID:21436445
- Tgfbi (transforming growth factor, beta induced): ISO from ClinVar PMID:11923233
- Trp53 (transformation related protein 53): IMP PMID:21504908
- Trpv4 (transient receptor potential cation channel, subfamily V, member 4): ISO from ClinVar PMID:25741868
- Ube3b (ubiquitin protein ligase E3B): ISO from ClinVar PMID:25741868
- Vim (vimentin): ISO from CTD PMID:19126778
- Vldlr (very low density lipoprotein receptor): ISO from ClinVar PMID:25741868
- Vps4a (vacuolar protein sorting 4A): ISO from ClinVar PMID:25741868
- Wfs1 (wolframin ER transmembrane glycoprotein): ISO from ClinVar PMID:11244483 | onset, ISO PMID:28860598
- Wrn (Werner syndrome RecQ like helicase): ISO from ClinVar PMID:20443122
- Xdh (xanthine dehydrogenase): treatment, ISO PMID:25860848
- Xrcc1 (X-ray repair complementing 1): IEP PMID:18334943
- Xylt2 (xylosyltransferase II): ISO from ClinVar PMID:26027496

Genes annotated directly: IAGP from MouseDO (8):
Cryga Cryge Dnase2b Gclc Pank4 Sord Trpm3 Vps13b

Genes annotated directly: ISO from ClinVar (12):
Pex11b, Snrnp200, Crybb3, Nfia, Col1a2, Prps1, Elovl4, Fat4, Slc35a2, Scaper, Chd7, Ankrd11

Shown not to apply (3):
- Gstt1 : no association, ISO PMID:22876127
- Gstm1 : no association, ISO PMID:8631631
- Cat : no association, ISO PMID:11408722

Further genes annotated to more specific terms (76):
- Esr1 (estrogen receptor 1 (alpha))
- Tkfc (triokinase, FMN cyclase)
- Stag3 (STAG3 cohesin complex component)
- Cav1 (caveolin 1, caveolae protein)
- Copb1 (coatomer protein complex, subunit beta 1)
- Igsf10 (immunoglobulin superfamily, member 10)
- Psmc3 (proteasome (prosome, macropain) 26S subunit, ATPase 3)
- Chmp4b (charged multivesicular body protein 4B)
- Ints1 (integrator complex subunit 1)
- Elp4 (elongator acetyltransferase complex subunit 4)
- Gls (glutaminase)
- Sipa1l3 (signal-induced proliferation-associated 1 like 3)
- Foxe3 (forkhead box E3)
- Bfsp1 (beaded filament structural protein 1, in lens-CP94)
- Vsx2 (visual system homeobox 2)
- Crygb (crystallin, gamma B)
- Nol3 (nucleolar protein 3 (apoptosis repressor with CARD domain))
- Eif2a (eukaryotic translation initiation factor 2A)
- Epha2 (Eph receptor A2)
- Gstp1 (glutathione S-transferase, pi 1)
- Nhs (NHS actin remodeling regulator)
- Arv1 (ARV1 homolog, fatty acid homeostasis modulator)
- Ercc1 (excision repair cross-complementing rodent repair deficiency, complementation group 1)
- Kcna4 (potassium voltage-gated channel, shaker-related subfamily, member 4)
- Nat2 (N-acetyltransferase 2 (arylamine N-acetyltransferase))
- Agk (acylglycerol kinase)
- Fgfr1 (fibroblast growth factor receptor 1)
- Dnmbp (dynamin binding protein)
- Wt1 (WT1 transcription factor)
- Fto (FTO alpha-ketoglutarate dependent dioxygenase)
- Sod2 (superoxide dismutase 2, mitochondrial)
- Rdh11 (retinol dehydrogenase 11)
- Arl2 (ADP-ribosylation factor-like 2)
- Opa3 (optic atrophy 3)
- Hycc1 (hyccin PI4KA lipid kinase complex subunit 1)
- Rab3gap2 (RAB3 GTPase activating protein subunit 2)
- Rab18 (RAB18, member RAS oncogene family)
- Itm2b (integral membrane protein 2B)
- Ghr (growth hormone receptor)
- Six6 (sine oculis-related homeobox 6)
- Por (cytochrome p450 oxidoreductase)
- Mir204 (microRNA 204)
- Fezf2 (Fez family zinc finger 2)
- Slc39a13 (solute carrier family 39 (metal ion transporter), member 13)
- Ryr1 (ryanodine receptor 1, skeletal muscle)
- Mir184 (microRNA 184)
- Jam3 (junction adhesion molecule 3)
- Tubb3 (tubulin, beta 3 class III)
- Mt2 (metallothionein 2)
- Ftl1 (ferritin light polypeptide 1)
- Pik3c2a (phosphatidylinositol-4-phosphate 3-kinase catalytic subunit type 2 alpha)
- Slc16a12 (solute carrier family 16 (monocarboxylic acid transporters), member 12)
- Hpcal1 (hippocalcin-like 1)
- Abhd12 (abhydrolase domain containing 12)
- Klb (klotho beta)
- Sirt1 (sirtuin 1)
- Dkc1 (dyskeratosis congenita 1, dyskerin)
- Unc45b (unc-45 myosin chaperone B)
- Hspa1b (heat shock protein family A (Hsp70) member 1B)
- Arhgap35 (Rho GTPase activating protein 35)
- Nacc1 (nucleus accumbens associated 1, BEN and BTB (POZ) domain containing)
- Hdlbp (high density lipoprotein (HDL) binding protein)
- Fyco1 (FYVE and coiled-coil domain containing 1)
- Arhgap5 (Rho GTPase activating protein 5)
- Gbf1 (golgi-specific brefeldin A-resistance factor 1)
- Tbc1d20 (TBC1 domain family, member 20)
- Srd5a3 (steroid 5 alpha-reductase 3)
- Smad4 (SMAD family member 4)
- Msmo1 (methylsterol monoxygenase 1)
- Clpb (ClpB caseinolytic peptidase B)
- Far1 (fatty acyl CoA reductase 1)
- Epg5 (ectopic P-granules 5 autophagy tethering factor)
- Eya1 (EYA transcriptional coactivator and phosphatase 1)
- Lemd2 (LEM domain containing 2)
- Iars2 (isoleucine-tRNA synthetase 2, mitochondrial)
- Supt7l (SPT7-like, STAGA complex gamma subunit)
